# Autism Spectrum Disorders

Organism: Homo sapiens
Source: DisGeNET, all sources
Class: Mental or Behavioral Dysfunction

Score 0.3 or more (91):
- CHD8 (chromodomain helicase DNA binding protein 8)
- NRXN2 (neurexin 2)
- CNTNAP2 (contactin associated protein 2)
- SHANK3 (SH3 and multiple ankyrin repeat domains 3)
- NRXN1 (neurexin 1)
- NLGN3 (neuroligin 3)
- EN2 (engrailed homeobox 2)
- DLG4 (discs large MAGUK scaffold protein 4)
- GABRB3 (gamma-aminobutyric acid type A receptor subunit beta3)
- SCN1A (sodium voltage-gated channel alpha subunit 1)
- MEF2C (myocyte enhancer factor 2C)
- AVPR1A (arginine vasopressin receptor 1A)
- BDNF (brain derived neurotrophic factor)
- OXTR (oxytocin receptor)
- RELN (reelin)
- PTEN (phosphatase and tensin homolog)
- SHANK2 (SH3 and multiple ankyrin repeat domains 2)
- NLGN4X (neuroligin 4 X-linked)
- PTCHD1 (patched domain containing 1)
- GRIN2B (glutamate ionotropic receptor NMDA type subunit 2B)
- TSC2 (TSC complex subunit 2)
- ITGB3 (integrin subunit beta 3)
- FOXP1 (forkhead box P1)
- IL1RAPL1 (interleukin 1 receptor accessory protein like 1)
- DPP6 (dipeptidyl peptidase like 6)
- DPYD (dihydropyrimidine dehydrogenase)
- RAI1 (retinoic acid induced 1)
- CHD2 (chromodomain helicase DNA binding protein 2)
- NRXN3 (neurexin 3)
- ANKRD11 (ankyrin repeat domain 11)
- CDH10 (cadherin 10)
- JARID2 (jumonji and AT-rich interaction domain containing 2)
- MTNR1A (melatonin receptor 1A)
- RYR2 (ryanodine receptor 2)
- SLC1A1 (solute carrier family 1 member 1)
- GPR50 (G protein-coupled receptor 50)
- TRIP12 (thyroid hormone receptor interactor 12)
- TSHZ3 (teashirt zinc finger homeobox 3)
- CEP41 (centrosomal protein 41)
- DLX1 (distal-less homeobox 1)
- DNMT3A (DNA methyltransferase 3 alpha)
- GLRA2 (glycine receptor alpha 2)
- GTF2I (general transcription factor IIi)
- HFE (homeostatic iron regulator)
- MTNR1B (melatonin receptor 1B)
- PAH (phenylalanine hydroxylase)
- PCDH9 (protocadherin 9)
- RARB (retinoic acid receptor beta)
- USH2A (usherin)
- DIP2A (DIP2 acetate--CoA ligase A)
- SIN3A (SIN3 transcription regulator family member A)
- FEV (FEV transcription factor, ETS family member)
- DPP10 (dipeptidyl peptidase like 10)
- DIPK2B (divergent protein kinase domain 2B)
- TET1 (tet methylcytosine dioxygenase 1)
- UPP2 (uridine phosphorylase 2)
- DIPK2A (divergent protein kinase domain 2A)
- CA2 (carbonic anhydrase 2)
- CIRBP (cold inducible RNA binding protein)
- DHCR24 (24-dehydrocholesterol reductase)
- DIO2 (iodothyronine deiodinase 2)
- DIO3 (iodothyronine deiodinase 3)
- DNMT3B (DNA methyltransferase 3 beta)
- EPHX2 (epoxide hydrolase 2)
- FMR1 (fragile X messenger ribonucleoprotein 1)
- GABRA5 (gamma-aminobutyric acid type A receptor subunit alpha5)
- MET (MET proto-oncogene, receptor tyrosine kinase)
- NTSR1 (neurotensin receptor 1)
- SFSWAP (splicing factor SWAP)
- SLC6A4 (solute carrier family 6 member 4)
- SLC16A2 (solute carrier family 16 member 2)
- SOX5 (SRY-box transcription factor 5)
- SOX9 (SRY-box transcription factor 9)
- TBL1X (transducin beta like 1 X-linked)
- NEMF (nuclear export mediator factor)
- LAMC3 (laminin subunit gamma 3)
- MYT1L (myelin transcription factor 1 like)
- CIC (capicua transcriptional repressor)
- HEY1 (hes related family bHLH transcription factor with YRPW motif 1)
- SNTG2 (syntrophin gamma 2)
- LRRN3 (leucine rich repeat neuronal 3)
- NSUN2 (NOP2/Sun RNA methyltransferase 2)
- GABRQ (gamma-aminobutyric acid type A receptor subunit theta)
- ROGDI (rogdi atypical leucine zipper)
- DDHD1 (DDHD domain containing 1)
- CTTNBP2 (cortactin binding protein 2)
- IQGAP3 (IQ motif containing GTPase activating protein 3)
- TET3 (tet methylcytosine dioxygenase 3)
- UNC80 (unc-80 subunit of NALCN channel complex)
- LRRTM3 (leucine rich repeat transmembrane neuronal 3)
- MIR486-1 (microRNA 486-1)

Score 0.1 to 0.3 (72):
- TBR1 (T-box brain transcription factor 1)
- CADPS2 (calcium dependent secretion activator 2)
- TSC1 (TSC complex subunit 1)
- EIF4E (eukaryotic translation initiation factor 4E)
- SYN1 (synapsin I)
- OPRM1 (opioid receptor mu 1)
- NBEA (neurobeachin)
- MAPK1 (mitogen-activated protein kinase 1)
- CTNNB1 (catenin beta 1)
- NRCAM (neuronal cell adhesion molecule)
- SYN2 (synapsin II)
- TBX1 (T-box transcription factor 1)
- NRP2 (neuropilin 2)
- ARID1B (AT-rich interaction domain 1B)
- JAKMIP1 (janus kinase and microtubule interacting protein 1)
- SLC9A9 (solute carrier family 9 member A9)
- CAMK2A (calcium/calmodulin dependent protein kinase II alpha)
- CREBBP (CREB binding lysine acetyltransferase)
- BRINP1 (BMP/retinoic acid inducible neural specific 1)
- ITPR3 (inositol 1,4,5-trisphosphate receptor type 3)
- PAK2 (p21 (RAC1) activated kinase 2)
- SLC7A5 (solute carrier family 7 member 5)
- ARHGEF10 (Rho guanine nucleotide exchange factor 10)
- ARHGAP32 (Rho GTPase activating protein 32)
- DLGAP4 (DLG associated protein 4)
- CHRNB2 (cholinergic receptor nicotinic beta 2 subunit)
- EIF4EBP2 (eukaryotic translation initiation factor 4E binding protein 2)
- EXT1 (exostosin glycosyltransferase 1)
- GRIN1 (glutamate ionotropic receptor NMDA type subunit 1)
- GSTM5 (glutathione S-transferase mu 5)
- SYN3 (synapsin III)
- BCKDK (branched chain keto acid dehydrogenase kinase)
- WDFY3 (WD repeat and FYVE domain containing 3)
- VRK3 (VRK serine/threonine kinase 3)
- LRFN2 (leucine rich repeat and fibronectin type III domain containing 2)
- PREX1 (phosphatidylinositol-3,4,5-trisphosphate dependent Rac exchange factor 1)
- TAFA3 (TAFA chemokine like family member 3)
- POGZ (pogo transposable element derived with ZNF domain)
- DEAF1 (DEAF1 transcription factor)
- EHMT1 (euchromatic histone lysine methyltransferase 1)
- PPP2R5D (protein phosphatase 2 regulatory subunit B'delta)
- HEPACAM (hepatic and glial cell adhesion molecule)
- ACTB (actin beta)
- ARSD (arylsulfatase D)
- AVP (arginine vasopressin)
- CD38 (CD38 molecule)
- MTOR (mechanistic target of rapamycin kinase)
- GRM5 (glutamate metabotropic receptor 5)
- IL1B (interleukin 1 beta)
- IL6 (interleukin 6)
- IL10 (interleukin 10)
- IL17A (interleukin 17A)
- MECP2 (methyl-CpG binding protein 2)
- MTHFR (methylenetetrahydrofolate reductase)
- NF1 (neurofibromin 1)
- PHB1 (prohibitin 1)
- MAP2K1 (mitogen-activated protein kinase kinase 1)
- SBF1 (SET binding factor 1)
- SCN2A (sodium voltage-gated channel alpha subunit 2)
- SLC2A1 (solute carrier family 2 member 1)
- SLC6A3 (solute carrier family 6 member 3)
- SMS (spermine synthase)
- TNF (tumor necrosis factor)
- TOP2B (DNA topoisomerase II beta)
- UBE3A (ubiquitin protein ligase E3A)
- CADPS (calcium dependent secretion activator)
- UBE4A (ubiquitination factor E4A)
- IQSEC2 (IQ motif and Sec7 domain ArfGEF 2)
- SHANK1 (SH3 and multiple ankyrin repeat domains 1)
- RBFOX1 (RNA binding fox-1 homolog 1)
- RNF135 (ring finger protein 135)
- RSS

Score below 0.1, mostly text-mined (907):
ADNP, ASMT, HTR2A, CYFIP1, NUFIP2, CHAT, IL4, MAOA, VDR, MBD5, CNTN4, DRD3, ELK3, FOXC1, CXCL8, IL18, PIK3CA, PITX2, PSD, PVALB, SLC25A12, KIRREL3, EBPL, FOXP2, TPH2,
CACNA1C, CACNA1D, CARS1, COMT, DYRK1A, GRM7, HTC2, IL1A, PRKN, PIK3CB, PIK3CD, PIK3CG, TGFB1, NLGN1, CADM1, TBL1XR1, AKT1, CHRNA4, CHRNA7, CRP, CYP1B1, CYP2D6, CYP11B2, DRD2, DRD4,
ELAVL2, ESR2, AFF2, GRIN2A, NRG1, HOXA1, IFNG, PAX6, PRL, PTGS2, CCL2, CASK, SYNGAP1, SEMA5A, CLOCK, GPHN, PHB2, GREM1, CNTN5, CHD7, SLC12A5, SIL1, CAPS2, ESCO2, ANK3,
APBA2, AR, BCL2, CDH13, CDX2, CPB2, CS, DNMT1, EGF, ESR1, FOLR1, GAD1, GFAP, GLO1, GRIA2, GRIK2, GSTP1, HGF, HLA-DRB1, HP, IGF1, IL5, KCNJ10, MAOB, NGF,
OXT, PAFAH1B1, S100B, SLC12A2, SNAP25, CDKL5, TCF4, ST8SIA2, TIMELESS, TRIM32, ARHGEF9, SYNM, AUTS2, CNTN6, SETD2, WWOX, MAGEL2, CC2D1A, SETD5, PCDH19, PCDH10, IMMP2L, ZNF804A, SLCO6A1, GSTK1,
ERICD, AANAT, ACAN, ALDH1A3, APOE, ASNS, KIF1A, BAG1, OPN1SW, BMP4, BST1, CAMK4, CAT, CD5L, CD69, CDH2, CDH9, CDH11, COL9A3, CRH, CUX1, CYBB, CYP2E1, DMD, DPP4,
DPYSL3, EPHB2, CLN8, FGA, GPR37, GRIA1, GRM1, GRP, HLA-B, HLA-C, HLA-G, HMGB1, HNRNPU, HOXB1, IFNA1, IFNA13, IGF2, IL2, IL9, IL13, LEP, LRP1, CAPRIN1, MBNL1, MEF2A,
MIF, MKI67, MMP9, MSN, NCAM1, NR4A2, PEX7, POMC, PON1, PPARA, PPARG, RAC1, RORA, ROS1, RPL10, SCD, SCN3A, SCN9A, SEMA3F, SLC19A1, SMARCA2, SMARCA4, SOD1, SOD2, STX1A,
TAC1, TCF20, TERT, TLL1, TPI1, PHLDA2, WNT1, WNT2, USP7, ARHGEF5, KDM5C, IRS2, CACNA1H, DLGAP1, TAOK2, NR1D1, SETD1A, PIEZO1, DGCR2, KDM5B, ZNF292, ASTN2, NCS1, CHD5, HAVCR1,
FOXP3, PHF21A, CHDH, MRTFB, MIB1, NLGN2, KMT2C, LRRC4, CLEC7A, NBEAL1, MUL1, MCPH1, CMIP, ELMOD3, ATP13A4, DCD, OSR1, MACROD2, PRICKLE1, ABCA13, VPS13B, CBLL2, PRICKLE2, SH2D6, NEXMIF,
MIR132, MIR137, MIR34A, PTLS, LOC110806262, ABAT, ACACA, ACTC1, ACTN4, ADA, ADAM10, ADCYAP1R1, ADORA2A, ADRA1A, ADRA2B, ADRA2C, ADRB2, AFP, AGRP, AHR, AIF1, ALDH1A1, AMT, AMY1A, AMY1B,
AMY1C, ANGPT1, ANK2, APC, APCS, APOC1, APOD, APP, BMAL1, ARSA, STS, RERE, ATP2B2, BMP1, DST, BRCA1, BRS3, BUB1, TSPO, CACNA1A, CACNA1B, CACNB2, CAD, CALB2, CAPG,
CASP1, CASP7, CD40, CD79A, CDH8, CTSC, CHD4, CHM, CHRNA3, CNTF, COL4A1, COMP, CORD1, COX8A, CPOX, CREB1, CRK, MAPK14, CSF2, NKX2-5, CTNND2, CX3CR1, CYP1A2, CYP2C19, CYP11A1,
CYP11B1, CYP19A1, CYP27A1, DAB1, DAO, DBI, DDIT3, DDT, DECR1, DHCR7, DLX2, DLX5, DLX6, DNASE1, DRD1, DRD5, DTNA, EDNRA, EEF1A2, EGFR, MARK2, ENO2, EPHA5, EPS8, ERBB4,
ERCC2, EYA1, EZH2, F2R, FAAH, FABP1, FABP3, FABP5, FABP7, FAP, FGF2, FGFR2, FH, FKBP5, FOXG1, FOXF1, FOXE3, FOLR2, FRA7A, FYN, XRCC6, GABPA, GABRA4, GABRG1, GAD2,
GATA4, OPN1MW, GDI1, GDNF, GEM, GLUL, GPR42, GRIK4, NR3C1, GRM2, GRM8, GRPR, GSK3B, GSR, GSTA1, GSTM1, GSTT1, GZMB, H1-4, HAGH, UBE2K, HLA-A, HLA-DPA1, HLA-DPB1, HMGN1,
NR4A1, HOXB8, HOXD@, HOXD11, HRAS, AGFG1, HES1, HSPA1A, HSPA1B, HSPA4, HTR1A, HTR1B, HTR2C, HTR7, ICA1, IDS, IGFBP5, IL1RAP, IL1RN, IL7, IL15, IL16, INS, INSR, IRF1,
IRS1, ITPR1, JAK2, KCNJ2, KCNMA1, KCNQ2, KIR2DS1, KIR3DL1, KLRC2, KNG1, KRT7, L1CAM, LAMB1, LDHB, LGALS7, LIG4, FADS1, LMNA, LNPEP, LRP2, LTA, SH2D1A, LYZ, MAPT, MARK1,
MDK, MEFV, MIP, MLF1, NR3C2, MME, MMP3, MNT, MOG, MRC1, MSNP1, MSX1, MSX2, MT-CO2, MTRR, MUSK, MYH6, MYH10, NCAM2, NDUFS1, NDUFV1, NEO1, NFE2L2, NFIB, NFKB1,
NGFR, NOS1, NOS2, NOTCH1, NPY, NPPA, NTRK1, NTS, OGG1, OPRK1, OTX1, P2RX7, PAM, PAX3, SERPINA5, PCYT1A, PDZK1, PER1, PF4, CFP, ABCB1, PITX3, PKD2, PLAUR, PLG,
SEPTIN5, POR, POU3F2, PPL, PRKCB, MAPK3, MAPK7, PRLR, PRODH, PSEN2, PSMD12, PTGS1, PTPN4, PTPRA, PTPRG, RAB2A, RANBP1, RANGAP1, KDM5A, OPN1LW, REST, RFC1, RHCE, RHD, RIT2,
RPS6, CLIP1, S100A1, SORT1, SAA1, SAA2, SAFB, ACSM3, SAT1, SCN8A, SCT, CCL7, CCL11, CCL17, SDC4, CXCL12, SET, SHBG, SKIL, SLC1A2, SLC2A3, SLC3A2, SLC6A1, SLC6A2, SLC6A8,
SLC12A3, SLC18A1, SMARCB1, SNCB, SNCG, SNRNP70, SNRPN, SOAT1, SOD3, SOX3, SPAST, SPINT1, SPN, SRF, SRY, SSTR4, ST14, STAT5A, STAT5B, TAL1, CNTN2, TAFAZZIN, HNF1B, TCN2, PRDX2,
TERF1, TGFB2, TGM2, THAS, THBS1, THRB, TIMP4, TLR4, TM7SF2, CLDN5, TNFRSF1A, TOP1, TPH1, CRISP2, TRH, TRHR, TRIO, TRPC5, TRPC6, TRPM2, TSNAX, TWIST1, UCP3, UROD, VCP,
VEGFA, VIP, WT1, XPO1, XRCC4, YWHAE, ZIC2, SEMA3B, AIMP2, STAM, FOSL1, GAN, MIA, NRIP1, DGCR6, TMEM187, CUL3, FOXN1, MKNK1, PLA2G4C, STX16, MPDZ, NR1I2, ARHGEF7, CACNA1G,
HERC2, HERC1, WASF1, ARTN, CLDN12, AIFM1, LPAR2, SLC16A7, SLC33A1, MSC, CER1, COX5A, GRAP2, FADS2, AIM2, PTGES, NCOR1, IQCB1, DEPDC5, NOS1AP, DOCK4, HDAC4, BMS1, KIAA0319, SETDB1,
TLK1, NUAK1, ARNT2, ABCB6, DHRS9, OLIG2, RTN3, ABCA7, ATP8A1, BAIAP2, ZBTB18, ATG7, ARFGEF1, SLU7, PRPF8, AHSA1, LBX1, CXCR6, CD226, PTGES3, PDE10A, SLC26A1, PPARGC1A, SUB1, SLC27A4,
TLK2, RAPGEF4, PTPRT, WDR45, FAM107A, SUPT16H, KLF12, PARK7, XRN2, COBLL1, FNDC3A, TRAPPC8, ARHGEF15, SBNO2, FAN1, RIMS1, MYO16, WDTC1, KIF21B, NCOA6, KDM4C, ERC1, PEG10, TNRC6B, TBC1D9,
KANK1, PLCB1, ADGRL3, DMXL2, SATB2, CUX2, SYNE1, ATP13A2, SIRT1, SLC7A8, SLC35A3, TNPO3, MAPK8IP2, SEZ6L, PSD4, TSPAN12, BACE1, IL17RA, PART1, RNF19A, RAB11FIP5, POLDIP2, ZBTB20, NOC2L, IL1RAPL2,
SEZ6L2, ELP4, LAT, SND1, INTU, IL37, DISC2, DISC1, HPGDS, RPS6KA6, DNMT3L, NXPH1, ARHGEF3, NTM, ASCC1, KMT5B, RMDN1, AADAT, PLAC8, PLA1A, PRKAG2, PRRX2, SCLY, IL23A, ARID4B,
STX18, GNB1L, UGT1A1, FBLIM1, AHI1, ELOVL2, RPP25, FAM120C, TESC, TUG1, MOCOS, FEZF2, RMDN3, SBNO1, TMLHE, UBA6, ELMOD1, POMGNT1, ZNF407, SYBU, SLF2, LRP2BP, TRERF1, PAG1, ASH1L,
DIABLO, RETN, CELF4, BMAL2, ACKR3, PCBP4, ATP10A, SENP7, ERMN, TAOK1, SEMA6A, VPS18, ZNF462, HRH4, ZNF335, LIN7B, TFB2M, TOR3A, NSD1, GALNT17, P2RY12, RTN4R, UPF3B, PCDH15, GGCT,
MBOAT7, FA2H, SLC52A2, CARS2, MSANTD2, FBXO31, RBFA, RABEP2, CNTNAP3, NAA15, FUZ, CPEB4, PPP1R2C, ASXL3, SLC38A1, PLA2G12A, MAP1LC3B, KATNAL2, ARHGAP24, ODAD4, KLF16, PPP1R1B, SLF1, SYVN1, SRRM4,
TMEM185A, SPZ1, HAVCR2, SLC7A3, CNTNAP4, UBXN11, SYTL4, PRRT2, CDCA5, GPRASP2, RAB39B, CYP2R1, CNTNAP5, RBM45, SLC32A1, RPS10P2, B3GLCT, LRFN5, PWAR1, RBFOX3, CBLN2, IL23R, COMMD1, RMDN2, GPR155,
DDX53, ARX, HTR3C, ARID2, METTL21C, WDR90, PRSS55, JMJD1C, KCTD13, NEGR1, DAOA, NEAT1, WDR62, MIF-AS1, TAAR6, NANOS1, TGM6, SERINC2, ZNF713, PTCHD3, EFCAB5, LINC-PINT, ARLN, MIR124-1, MIR140,
MIR21, MIR34B, MDD1, BDNF-AS, MIR451A, MIR484, LGALS7B, MIR656, OPN1MW2, HOTAIR, FMR1-AS1, MIR873, ERVMER34-1, MIR1290, LINC01672, DEL11P13, PTCHD1-AS, NLGN4Y-AS1, IFNG-AS1, OPN1MW3, PANDAR, EMSLR, MIR6126, LOC102723407, LOC102724971,
PERCC1, CERNA3, RN7SL263P, MTCO2P12, LOC107987479, LINC02605, H3P40

UMLS: C1510586
